arginine-tRNA ligase activity
Nakaseomyces glabratus CBS 138, Gene Ontology annotations

Catalysis of the reaction: ATP + L-arginine + tRNA(Arg) = AMP + diphosphate + L-arginyl-tRNA(Arg).

Identifier: GO:0004814
Synonyms: arginyl-tRNA synthetase activity
Parent terms: is a aminoacyl-tRNA ligase activity
Aspect: molecular function
Evidence codes: IEA electronic annotation

Genes annotated directly (1):
- CAGL0A02189g: enables, IEA
